Organism: Bos taurus
Source: Gene Ontology annotations
Aspect: biological process
Evidence codes: IBA biological aspect of ancestor; IEA electronic annotation

Genes annotated directly (3):
- LOC132342133 (2'-deoxynucleoside 5'-phosphate N-hydrolase 1-like): involved in, IEA
- HDDC2 (HD domain containing 2): involved in, IEA
- DNPH1 (2'-deoxynucleoside 5'-phosphate N-hydrolase 1): involved in, IEA; IBA

Further genes annotated to more specific terms (8):
URAD, UPB1, GDA, CDA, NT5C1A, UPP2, ADA, DPYD

GO term: deoxyribonucleoside monophosphate catabolic process
The chemical reactions and pathways resulting in the breakdown of a deoxyribonucleoside monophosphate, a compound consisting of a nucleobase linked to a deoxyribose sugar esterified with phosphate on the sugar.
Identifier: GO:0009159
Synonyms: deoxyribonucleoside monophosphate breakdown; deoxyribonucleoside monophosphate catabolism; deoxyribonucleoside monophosphate degradation
Parent terms: is a nucleoside monophosphate catabolic process
Child terms with annotated genes: purine deoxyribonucleoside monophosphate catabolic process (4); pyrimidine deoxyribonucleoside monophosphate catabolic process (4)
